# PMC3032036__F10

Organism: Homo sapiens
Source: Harmonizome dataset PFOCR Pathway Figure Associations 2024
Set type: pathway
Association: protein-pathway associations extracted from figures in published literature
Measurement: association by literature curation

The paracellular pathway in vertebrates and insects (Pathway Figure Optical Character Recognition, )

Genes (7):
- ASIP (agouti signaling protein)
- CDH1 (cadherin 1)
- PATJ (PATJ crumbs cell polarity complex component)
- CTNNB1 (catenin beta 1)
- CRB1 (crumbs cell polarity complex component 1)
- L1CAM (L1 cell adhesion molecule)
- ESAM (endothelial cell adhesion molecule)

Study: PMC3032036
Link: https://pfocr.wikipathways.org/figures/PMC3032036__F10.html
